Organism: Mus musculus (genes given as human orthologs)
Source: Harmonizome dataset JASPAR Predicted Mouse Transcription Factor Targets 2025
Set type: transcription factor
Association: target gene-transcription factor associations predicted using known transcription factor binding site motifs
Measurement: association by computational motif search

Genes (2500):
PRAMEF7 VN1R5 SPIN2B PRL ALYREF ZNF34 SSX4B KLK1 SYCP3 SPOP OR5P2 OR8K3 OR5B3 OR4C15 FAM9B CSTA TRIM5 RNASE3 MRGPRX1 RBMY1D MAGEA10 ZNF429 CLDN34 OR8G5 CD300LF
KRTAP4-3 H2AL3 MSANTD5 OR14A2 CYP3A5 KRTAP4-1 OR2AG2 OR4B1 CWC22 LOC107987479 OR5H15 OR5AC2 PRSS2 PRR23B PCDHB5 KRTAP4-5 EIF1AY KRTAP13-3 KLRC1 OR5AN1 ANG SERPINB6 SERPINA3 TAS2R10 OAS1
SULT2A1 IFNA7 HSD3B1 C1R KRTAP10-11 RDH16 OR8B12 OR4A16 OR14C36 OR2H1 GSTM1 DUSP28 OR7G1 TAS2R14 PCDHB4 ALPK3 CLEC4C KLRB1 H2BC4 MAGEB6 S100A9 FEM1C LDLR SLC6A20 PZP
SLC22A9 SLC38A1 IFT70B SERPINB9 IRGM SPINK9 UGT1A7 LAMA4 SEMA3E SLFN11 REG1B H2BC13 IFT56 DEFB132 RTL8C OR2T5 FAM111A ISOC2 SPNS1 CD209 OR7E24 OR2AK2 SLCO1A2 SLFN12L FPR2
IFIT1B KBTBD6 APOL3 HAVCR1 DDX49 COPE POTEA NLRP9 OR2AJ1 LY6L MX1 LAMP2 OR4C46 ABCB1 ZNF845 COLEC12 CLEC2D DEFB105B U2SURP PCARE PPY SPATA31H1 OR4D10 ZP3 QARS1
TRIM43B MORC2 CDH9 RAET1E POLR1A G6PC3 DMTF1 PPP1R2B ZNF233 CYP2A7 CD200R1 DESI2 DMAP1 DNAH7 GZMB CYP4F8 IL11RA NHLRC3 GAR1 SPATA31F1 GJA1 SEMG2 NAV2 CNOT11 OR8B3
SERPINA1 ZPLD1 NUDT11 OR10G9 CEP112 SLC16A5 CYP4F12 DNAJC5 MPP3 RLIG1 SERPINB10 ANKRD37 ELP2 KRTAP5-2 SUPT20HL2 GPNMB PABPC4L LDHD DCX CDK7 AK8 MNDA IGFBP5 KCNMA1 SPX
IFIT3 CARD6 IRAK3 ICE1 LDB2 PRDX5 NLRP4 ZNF780A LCE5A KCTD18 DCST1 CES2 ZNF724 OR10G3 MRPL41 CCIN STX2 H4C15 KNG1 CHIA OR6B3 SERPINA9 DHTKD1 RETNLB CLEC10A
GSTT2 COL6A3 GLT6D1 ARPC1B DEFA6 SIRPB1 AADACL4 PTPRH SLCO6A1 DYNLT2 OR51F1 CCNH ADAM20 OR10H2 OR4X2 CLCA4 DCAF8L1 ARID1A PNKD SERPINB3 PEBP4 PLA2G2A PLAC8L1 TSC22D4 SLC34A1
KLF1 KIAA0319 VBP1 LCN12 GBP2 ULK4 ACKR4 TP53INP2 HDDC3 DHX40 IGBP1 PCDHGA5 RFC2 RCC2 MRPL16 TMEM128 FASTKD2 IFNL2 TES PPP1R1C CKS1B JUP NCSTN COPA SH3BGRL
OR2AP1 PLS3 MIMS2 CORO6 NEK5 SECISBP2 CDC42BPG DKK4 SAXO3 FAM163A TSHB ELMOD2 FAM170B RNF113A CNTN6 SHFL KRTAP5-11 TBX20 FCER1A MPHOSPH9 MTRFR CCDC60 FLYWCH1 MTCL3 OR10A3
BCL2A1 ENPP5 CBR1 PLXDC2 TP53RK NTMT2 ZNF286A LHFPL1 MTM1 LILRB5 SUCLA2 TMEM106B SPINK7 EDN3 TMSB4Y CXCR1 OR10Q1 FANCG FER PLA2G5 RORA CYTIP ZCCHC12 DES RPL35
SGSM3 BUB3 RNF212 PLSCR1 SLC6A4 RBMXL1 SMIM40 EIF4A3 NDUFAB1 NAT8 GID4 VPS13A HOOK2 MPZ OR52E6 IL6 RRP1B PDZD9 SKA2 STEAP3 GTF3C4 AP2B1 TELO2 NMI ABCF3
FMNL3 MAP4K5 BHMT AHRR RANBP2 HERC6 MAGOHB CFAP410 SLC39A6 CENPW NLRP1 CD300C LRRC15 SLAMF8 SLC5A8 LNP1 UMPS ECM1 TGM1 HSBP1L1 IL6ST-DT ACOT9 OVCA2 PES1 OR2W1
SMIM35 SLC16A8 TMBIM4 BOLA3 NVL MSL3 RNASE1 SELENOP SLC28A3 PLD4 CCDC178 CASS4 TLE2 GTF2H1 HPS5 CFAP100 S1PR5 PTPN20 FAM3B MMP9 LIN28A NGFR CHD6 GPA33 CPA4
KLHL21 OVCH2 PPDPF CCR9 VWA5A MRPL11 STK24 PCDHB16 TNFRSF17 AKR1D1 ZIC3 THAP12 AAR2 PDHX ZNF775 CFP TRIM47 TEX13B AP5S1 ICOS WDFY4 MROH7 CATSPERE WDR90 PM20D1
FPGT-TNNI3K PATL2 TERB2 MACC1 PMEPA1 GPR174 PRR9 ATP5MGL ADAM29 RARS2 ORC3 ADAMTSL5 ATP6V1G2 IL1RN ERICH6B TMEM177 OAS2 RUSC1 INS TMEM140 ORC5 SORBS1 MAPK14 RNF183 SLC6A8
DHRS9 OR1A2 LY6S ZNF274 PPM1J LCN9 ARF4 ZNF561 ANXA5 MAL2 FLCN HCRT HNF1A PRKCSH PRORP DNASE1L3 GSTZ1 OR7A17 CIMAP1A POT1 SEPSECS TRIM26 CARS2 ZFP36L1 EPOR
HDAC2 GAL3ST3 FYB2 CNIH4 NFRKB LASP1 DYNC2I1 LHFPL7 IGFBP2 DALRD3 ANTXRL IGIP TOR3A MAP2K6 ZMYND10 UGT1A6 GNG10 SRCAP BLTP3A USH2A CRB1 CALML5 POLA1 GC OOSP1
MBOAT1 TIGAR ZMAT3 CBX1 ZC2HC1B INHBE SHROOM2 OLFML1 KANK4 GSDMA GCG MDH1B COX6B1 TTF2 NUBP2 RHBDD1 DNAAF3 GIMAP5 SHPK GDF3 TMEM14A ACTR6 NDST4 KCNH8 LRIG1
TMEM87A OR2A1 NDUFAF5 ESF1 CLEC4E RBMXL3 MAD2L1 PROSER1 SLC35F2 TRIM45 ANXA2 AMELX PDZD2 DNPEP SMNDC1 CYB5R4 PRR19 NGF ANO4 COQ8A RPS6KA6 ARMC9 MTHFSD CBY2 ACRV1
OPRK1 RPS6KA3 HSPB8 SOAT1 HERC2 GSDMD HOXB6 HIF3A UNK S100A13 S100A1 MCOLN2 ARID4B HDAC7 AIFM1 GABARAP MFF DHDDS NUTF2 CCL19 NABP2 CFAP54 PRICKLE3 CDK15 R3HDM1
TMEM123 PGPEP1 PPM1F EPB41L4A PDE6C CFAP44 CAPN6 CYP11A1 NDUFA11 VMAC MSRB2 KCTD15 RPL29 YTHDF3 POU3F4 CCDC39 POPDC2 SLC38A3 OR51V1 ISLR ISLR2 EIF2S1 SLC35D4 MBL2 PCDHGA1
CALM1 PDZRN4 KYAT3 DSC3 OXTR ESR2 ANKRD61 SERPINB1 TNNI1 TMCO5A PHTF1 RIOX1 FLACC1 PRSS16 ECI2 ENTPD1 RNF213 ASIC3 NOM1 TM4SF1 SV2C MPG CHRNA10 TCL1B NHP2
IL22 RTCA MYEF2 SELENOS TYR LYPLA2 ENPP4 HTR2C PLAAT3 ENY2 ACTR1A ZNF747 SCD SCN11A PLA2G4C TRPV1 PLXNA1 DUSP16 SUV39H2 CYP4F2 TYMS SPSB3 ROPN1L SIX4 GPR139
NADK DEF6 ATP5PO TBC1D21 ARHGAP9 FREM3 LOC102724428 MIA3 GTF2H4 HCLS1 TSBP1 DENND1C SUPT7L CCDC191 ACAD8 CCZ1B HAPLN4 SPACA9 SRSF12 AAMDC PRPH2 BTBD18 ZNF839 BPIFA1 TSPAN32
FOSB ODR4 WNT3 ZNF449 OR8D1 CUL4B GPD1 PRPS1L1 TUNAR KHDC3L ANKRD33 CABCOCO1 FBXW12 AZIN2 TPH1 ATG14 CASP8 VPS13C MOGAT2 MZT2B GNA15 LCOR GPM6A TRAPPC14 CARD16
USO1 NTAN1 ADAM2 CKB OCIAD2 NSD1 OXGR1 CCDC157 SF3A1 ENO1 CREB3L4 PARVA OR10J5 AATF ZNF524 PIK3C3 RCCD1 GPX2 PRR5L GGPS1 SLIT3 XPC SYCE1L LSM3 PRNP
DEFB125 SLC39A4 PTPN3 VSIG8 DKK3 RAB19 C1QTNF5 OGFRL1 CES1 CYP1B1 PCDHA8 SPDYE21 GADD45G PTGES2 PHF11 GFM2 NSA2 PCDHAC2 CCNG2 GNA14 CBR3 GPR183 AOC1 C4A HPCAL4
H3C13 SEC31A SDR9C7 LOC112694756 COPS3 FDCSP IQANK1 MYOF SOS1 RAD51C PER2 RNASEH1 CMA1 ATP6V1C2 ADH1B TIE1 MMP12 PSMD6 RPP14 HTD2 IL31RA FBLN5 NSMCE2 WASHC5 FIG4
TPGS1 BAIAP2L1 HJV ACTG2 SERPINI1 SFT2D1 PDE2A TNNI3 NMU TRIM50 NT5C3A BRMS1L TIRAP WDR20 NDUFA12 PATE3 HSD17B10 PLXNB2 OR2V1 SNRNP48 PIKFYVE OR4C12 NWD2 MRPS23 SGCB
ELP4 IMMP1L RAB34 POU2AF3 CD34 SPNS3 OR5K4 ZFPM2 SGCG CD207 CDC34 PSMB10 ATF4 CCT8 PRX PSMG2 CEP76 GSTP1 NAA60 OR56B1 SHISA4 SYSRN HGH1 TNFAIP6 MSL3B
BBC3 TM4SF5 FOS CD69 RRP36 PHLDA2 CKAP2L FAM131A PAWR OOSP2 B3GAT2 CLSTN1 KNCN MAN2A1 DUSP19 SLC35B4 TRIQK ABCC2 HUS1B PON3 CCDC93 UBFD1 EARS2 CDH19 NICOL1
AKR1B10 LRRC10 CCDC181 ESX1 ANXA3 ADAT3 PSMD2 AMACR OTUD3 TMEM74B ISCA1 MINPP1 ITGB6 SERINC4 MRPL42 SLC25A15 PLCXD3 MXI1 TENT2 CNTROB MT1X MRPL30 FHAD1 PITHD1 MRPS6
SLC5A3 HECTD4 LINC02762 SERPINA12 TAF1A GOLPH3L AP3M2 UBE2F PDCD2 ORM2 PXYLP1 DTHD1 RSPH9 CCNYL1 ZNF473 COX7A2 VPS72 POPDC3 PRDX1 ENTHD1 PPT1 MOCOS CYP19A1 TMC6 TMC8
ZW10 LOXL4 RTN4RL1 OSER1 PAOX TAS2R38 RUVBL1 CIART PRIMA1 AFM TAS2R46 TMC5 LY96 HMGN1 DFFB OR11H6 CEP104 CEP120 GLS2 ALPP LSMEM2 GPR108 LIM2 UBA5 KLF17
SLC37A2 RASSF10 SLC8A1 TIGD2 OR52R1 CFAP90 DIDO1 VANGL2 SPAM1 OR56B4 ISX TKTL1 SOD2 TGFBR1 MAGT1 ERVFRD-1 HDHD3 CTNND1 RTP1 MAGIX TAS2R4 ATG4A RNASE9 CLXN OR52A5
FAM209B SIAH1 ACOT4 POLR1D TRPM7 EDDM3B MPRIP C3 BDKRB1 DZANK1 PARN HOXC4 DAW1 CAPZA1 NHLRC1 BLOC1S6 XRN2 CYP2S1 ARRDC4 SPATA18 TRPM1 TMEM69 SGPP2 RUNDC1 GKN1
KRT73 RD3L ERP27 ARHGAP15 DPY19L4 PPRC1 TFR2 HSD3B7 TGM7 WFDC13 ARHGEF25 DHRS4L2 PREX2 SETDB1 WASHC4 COPB2 B4GALT1 OR9I1 OR10A2 IL34 MTPAP PIGR MST1R SEMA5B LTO1
MEIOSIN CALCA LRRC49 GCFC2 RHPN1 MSMB CIB2 ADAM32 ATP9B ATAT1 DCUN1D1 LRIT2 NPPB MEI4 GPR27 MMP25 ZBP1 C5 PDXDC1 MPV17L CDH26 MUSK NDUFS4 SLC17A8 KIAA1217
CDK16 REP15 CHST13 TMEM87B EFEMP2 SST TMEM109 ACOX1 LRP10 TAFA4 SLC4A4 TRPC1 KRTAP8-1 BLCAP MAPK8 TRIM60 TRIM61 SPATA31D4 OR4F15 LRRK2 FBXO16 PLEKHO2 ERICH2 APOBEC4 RIMBP2
TMEM139 NT5DC3 CCDC187 COL3A1 KANSL1 FAM162B GBGT1 HDAC1 ABHD12 VSTM4 PPP6R3 KLHDC7A PLAC1 PLRG1 OR56A4 IL12RB1 HSPA14 MSANTD7 PPP1R9B MIPEP GRWD1 UCHL3 SDK1 QRFPR ATOSA
FAM43A TTR ZBBX KRT17 GUCY2D SND1 DCUN1D3 CHUK NETO1 PDE8A CPNE1 CCDC198 TAFA3 SLC26A6 DHRS7B SLC12A9 IL1A OR7D4 GTF2F2 PTGFR NUTM1 OR5F1 CIPC CLDN25 PTPRU
VXN ETS1 OR51T1 ARHGAP30 OSBP2 CERS3 PTCD3 GCC1 FSCN3 LTBP3 HHIPL2 METAP1D NDUFB2 FMO3 SMIM44 MMP15 IRF5 WASL-DT MSS51 C4BPA KCNJ10 FAM174A KIAA1143 KIF15 MUS81
KLHL13 KRT78 KRT4 GIT1 CNKSR3 IL21 SLITRK6 FAM228A ACSL5 WDR25 LLGL1 RAB35 ZMYM5 FKBP1B SEMA4G MARS1 CTSC BEX4 AGR2 APEX1 OSGEP SPAG1 SAMSN1 ZNF384 SLC25A27
CYP39A1 MCRIP2 THUMPD3 COL8A1 NKX6-3 NLRP10 PTGR1 PLIN4 EQTN MAGEB2 BCAT1 TFAP4 MOB3A ARL2BP VAMP8 FAABTP ANKRD65 CTTN CEL TC2N ZNF212 RIPK2 CATIP ANKDD1B LRIF1
H2AB2 CNOT1 MRPS14 NEBL LIPK MRC1 SACK1B TCN2 TSPAN6 RPL10L MMP1 ANO7 ZC3H3 TNP2 TAGAP FAIM ASIC2 MRPL39 GJD3 PRSS54 RTTN NGEF GPR171 PCDHB6 ELL2
ERMARD CARM1 NBR1 BRCA1 ELOVL6 PSTPIP1 TMEFF2 ADIPOQ COPS6 CCNL1 COPS7B ZKSCAN4 SMAD7 HIGD2A NOP16 ATG12 CUZD1 DPPA5 POLR1B PCDHA10 ZNF627 DDB2 TTC34 PRELID2 KIF26A
B4GALT7 CHCHD3 JPH1 BBS1 SPIB CD180 USP43 ZNF609 HBA2 FAT4 PACSIN1 LY6K ADAM22 TTC28 E2F7 FAM107A KPLCE TUBGCP3 LRAT USP6NL NCAPH2 LMF2 FOXD3 COL6A5 MUL1
SLC2A4 KAT6A FAAP20 CBY3 GIMAP8 ADAMTS2 ELAPOR1 RARB FAM86B1 FASN GPR158 MRPS9 ESRRB UQCC2 CEACAM20 TNFSF10 GRID2IP TEKT2 RHBG LENG8 SLC27A2 GPRC6A GFER MAP3K8 PDYN
NIPSNAP1 LRIG2 STK39 HDX FBXO25 PLA2G2F CAPN5 ECH1 METTL13 MITF TARM1 AXDND1 OR10H3 HNRNPA2B1 ZMYND12 HOGA1 TUFM CHEK2 HCCS CDH17 GABRG3 NOB1 COX6C SLC44A5 TREM2
ERICH1 OR11H4 GPR18 MPPED2 TMEM120B EPCIP EFNB2 PLCG2 HSP90AB1 LSAMP MVK CD93 RNF168 MAIP1 GP2 GSDME JPH3 VARS1 DEFB135 SDHA ARHGAP32 LIMK2 OR6F1 FBXL18 HACL2
GNG4 MAPK10 PKD1 CARMIL3 CALCOCO1 SFMBT1 CYB5B RNASEH2A HPX SLC5A5 SH3D19 TMEM200C DHDH ZNF892 RASL10A GMPPB LRRN1 RAI14 TARDBP CMSS1 PDE6D PHKA1 CSNK2B GCNT3 LOC102724652
IL17RA TLR7 ANO2 FOXK1 PDE6G CTNS SAXO4 STK35 GRB7 PBK PDZK1 CD160 FLT3 GK2 PTPRG SMG5 TMEM79 ST6GALNAC1 RAB33A ZNF248 SLC5A11 SSB CD226 TIMM17B ZDHHC23
G6PC1 NANP NINL RNF41 MED18 RINT1 KLHL3 NOD1 TARP TMEM268 CDIPT BAG1 TAS2R16 SHC1 ATP4B DUSP18 ATP9A BPIFB2 WT1 ALDH3B1 LACTBL1 FBXW5 NLRP6 WDR64 FAM50B
FGF12 OR51Q1 HNF4G SLC30A2 ESPNL CABP2 FBXO32 SLC25A21 CNOT3 RPL11 ITGA11 CKMT2 ATF6 PHAX EYA4 CRLF3 GTF3C3 PRDM7 STEAP1B NDUFS6 MRPL36 INTS9 CNGA2 PSPC1 PDCD7
FAM90A19 BNIPL HTRA1 SMIM30 OR56B2 PPP4C TACR1 PFN4 FAM228B HS6ST3 CLDN18 PLA2G2D SPAG5 REM2 HMCN1 MEIOC CDIP1 FXYD6-FXYD2 SGPP1 ACOT1 L1TD1 GAPDH INO80B WDR17 DHH
LETMD1 LRRN4 PPP2R2D TRMU DYNLRB1 TM4SF20 CRABP2 TRMT13 ARLN TTC6 OPN1SW RHOH GTSE1 SMPD4 DHX35 OR5K2 AMER3 SOX4 OR10A4 POLR2E KIF2C KLHDC9 TPM4 BCL2L12 TMEM132A
ETFA B2M LTC4S TMEM41B MRFAP1L1 PLA2G1B FCAMR RGS8 MTMR1 KLHL25 MEIS1 COG3 ZNF606 SMC1A UBE2E2 IDI2 EZR TBC1D32 MRPL46 RDM1 MRPL45 STK4 MZT1 ZNF395 BACC1
RDH5 KCTD16 ARL3 CT45A10 SFXN2 OR10W1 SECTM1 AOX1 WSB2 FLG AP2M1 MGAT4D UBE2S FBXO10 OR9Q2 TAGLN2 PITPNB CLPB DGAT2L6 PHEX ERGIC3 MDM4 SLC48A1 LAMB1 SYNPO
PIK3C2B ABCB8 NKX2-4 GRB14 LRRC39 CTPS2 CLEC14A GPN2 HCN2 NECAP1 AKAIN1 U2AF1 FUCA2 RIC1 RAB23 SLC23A1 ARHGEF10L CHMP2A CCL2 ZNF786 CIMAP1D MON1B MMP21 OR9Q1 DRC11
IL19 TUBB2B CENPM RCAN1 CAPRIN2 PCDHB12 CDPF1 SOX9 CLK4 BCAS3 UQCRQ IL17F FIZ1 CISH ZNF703 NXF2 PIGY IGF2R GLCE MGST1 CHPF2 CHCHD4 CRYBB1 ATM VCAN
MPIG6B OR6C68 XRCC3 ZFYVE21 TXNRD3 SPRY2 CASP9 COMMD9 METTL2B DPP9 TGOLN2 TM2D1 KIAA0825 SLF1 BMP6 OGDH TMOD1 PCGF2 GRN TUSC3 LPL MRPL13 FBXL13 PACS2 PCBP3
NUP107 OR8A1 METTL4 CFAP107 KCNJ15 KCNA6 DPEP2 RNF19A TRPM3 AKR7L SLC66A1 MTX2 SYNE4 IQUB GALNTL6 CPEB3 KTN1 BCL11B FKBP6 TGFB1 MORN1 DUSP10 KIF13A OR8G3 NICN1
TAS2R1 GPX6 AQP5 ZFP42 DZIP1L VDAC2 CAMK1G FBLN7 CCNT1 SPMIP11 TP53BP2 YIPF5 NAPEPLD ETFB PLOD1 CRYBB3 HSD17B6 OR4E2 SDHAF1 SYT12 KAT7 CHD9NB OR2A14 CCDC47 CRIPTO3
ILK SESN2 TESPA1 R3HCC1 UFSP2 ZFPM1 CFAP96 OR4K5 FRAS1 DYNLL1 TECRL NDUFV2 EPHA3 PPP4R3C DNAJC6 GOLM1 NFE2L3 CDADC1 TRIP11 CTLA4 AADAT SULT4A1 ANAPC7 HTATIP2 UBL5
FCER2 C1QBP SLC29A4 EIF3M TRAPPC2 OPCML CXCL10 RPS13 KCNU1 IMP4 VMA22 PLCD3 TSKS ESYT1 USH1C MARCHF4 KLK13 OR1D2 PLA2G2E TCTN3 ZNF688 PARD3 SLC67A2 CLPSL2 SNAI1
ZNF496 DOCK8 STK31 OR2J2 SLC60A2 ZBTB7A SPATA24 KCNN4 STRADA RNASE12 KCNA1 CLEC16A RPTOR PLIN2 CD59 NFE2L1 QRFP UTY VSTM2A ADAM18 NKAIN1 RRAD LAYN FAM81B THBS3
DMXL1 ZNF317 RIOK2 FGR TMEM205 CCDC159 TCTN2 ADRA2B NLGN3 MCL1 AURKC POU5F1 OTUD1 HEPH CHRNB1 PABPC4 RERGL HES3 NPY5R PELI1 RPL12 LRSAM1 PLAG1 SEC24C TVP23C-CDRT4
MAP9 ADCY10 UPF2 ZNHIT6 GAB2 POLRMT DFFA KIRREL2 BIRC3 PCSK7 LGALSL ANGPT1 CHRNA6 DBT CD19 IPCEF1 FXYD2 LRRC17 TAX1BP1 KCNK7 MARVELD3 EVI2B RABEP2 CEP162 TMEM253
PLCG1 GNPAT PHLPP1 TEX14 TRIM40 SCRN1 DNAJC17 PIK3R4 ZFYVE19 TMEM233 SVOPL EXT2 UCN3 CPT1C CMTM4 NLRX1 GFM1 TRAPPC4 CRISP3 ERBB3 DNAI3 CKLF EIF3D CLDN19 RAB33B
AIFM2 ANKRD54 POLR3A LRRTM3 PROCA1 NAGLU ARHGEF6 SCN8A ATP8A2 CYBB ACSS1 TRAPPC1 THEMIS HAUS6 PCDHB3 PTGER2 DHX8 TSPAN1 CLIC6 ACTR5 SCN2A NAF1 PSMC2 DNAJC2 TSPO
IFNG KRTAP29-1 CYREN NPHP3 ABCG1 CEP63 FAM163B ISYNA1 RLN1 STEAP4 PSMA3 DEFB110 METTL21C CXCR5 CSF3R KGD4 PPP3R2 TMEM45A FGD3 CFL2 GJD4 MRE11 ALKBH3 TMED4 USP48
RNASET2 ETV2 CDH20 ITGB2 SERPIND1 VWA3A U2AF2 GDNF MRPL55 ETV1 KCTD20 FZD8 FAAP100 FUT7 IL2 DNAJC5B CEP85L LINC02610 BAZ2B MARCHF7 WDR49 LDLRAD2 CCDC150 MROH2B VPS52
PLCD4 FUNDC1 OR5D3 ITPKB IAPP CHST11 WNT8B MRPL18 NTM SSTR1 ZNF569 CD276 DYNLT5 WFDC8 GABARAPL2 CEP83 TRO CDCA3 GPM6B USP5 TGM2 STARD6 PLN REC114 GCC2
DELE1 NRG2 SLC25A45 NDUFB11 ZNF639 PARP11 ATP5F1E NXPH2 RINL SUCLG1 HSPE1 OXCT2 FSD2 MARCHF3 TAF1C KRTAP13-2 SMUG1 ANKRD10 STXBP2 AIMP2 KIF3B CAMK2B RSPH3 PROC HELZ2
LRRC31 SOST CNPPD1 SPATA2L RETREG2 WDR59 KCTD4 SLC2A12 PIP4P1 ANKRD45 SP140 CDKN2B TMEM86B DCDC2 EEFSEC F2RL1 UPK1B VIL1 EPC1 DNAAF4 SYMPK ITPRIPL2 CAMSAP3 ANKRD40 LDAF1
GLIPR1L1 ZMAT1 C8B GABRB1 OXR1 PGAP3 EDEM3 CIRBP TSC22D2 ID3 EPHX2 TEKT1 SLC22A1 RASSF4 OR13F1 GSTA5 DLGAP2 CLEC4F DCSTAMP REEP2 VIPR1 FREM1 SASH3 CNMD ELL
KANSL3 SLC26A3 DSPP COL6A2 XIRP2 BUB1B AMPH BAHCC1 RTF2 NAIF1 OTOP1 TMEM115 FAHD1 MSH4 FAM114A2 MFAP3 CAP1 DPEP2NB MICAL2 SAPCD1 GLP1R PTPRCAP RPL18A TPMT OGN
SEC63 AKNAD1 GPER1 HAUS1 ATP5F1A SNX1 UCMA CIAO2A PCM1 P2RX5 RESP18 MBTPS1 CACNA2D4 CD80 TBPL2 PCDHGA12 EVA1A TG TAS2R42 FRMD3 TMEM221 SFTPD SVIP CRISP2 PLD5
REG1A ZDHHC1 AGPS TTC21B MUC19 HHAT TENT4B PARL GPR155 CHCHD10 TRPV4 PLEKHG6 RIPPLY2 PHGDH PIDD1 ZZZ3 RAET1G CORO7-PAM16 ATP6V1C1 WRNIP1 SIRT1 CC2D1A BRME1 SPHK1 ADGRD1
COG7 STRIT1 CIBAR1 OLFML2A CES4A MRPL15 ZNF410 GPR62 RDH14 PLPPR4 NIPAL1 METTL14 OC90 LTB ADAM17 ZFP62 FXYD4 UHMK1 THYN1 GALP SPINK2 PDLIM7 ATP5PB AEN NUDT16L1
CLDN6 DNASE1L2 CYP1A1 EXOSC9 PLCB4 PGLYRP2 COX4I2 JARID2 RPL5 TLX3 RITA1 KLC3 TSTD1 PTCHD4 ZNF598 ADORA3 TMIGD3 AKAP14 NOX4 BHLHA15 MMEL1 CPNE3 H1-6 YAE1 GPATCH8
POLR3F TRIAP1 FAM124A SCIN TAOK1 PCDHA4 PON2 NOL3 BRAT1 LRRC37A2 IL9R NUP133 KIF20B MAP3K6 RASSF3 RGS9BP SNX32 RNF166 CTU2 FCMR DLX4 HSPD1 ABHD3 OXSM UNC13D
SNRNP27 SSBP3 MYH9 LRRC8C-DT POLR2B ZFP3 SPMIP4 LNX2 ZNF160 GUSB HOXD12 BRD2 TMEM63A ZNF282 LRCOL1 MIER3 RAB3A CTSH MYO1H UPK1A PRAM1 SKP1 IP6K1 NANOS1 OR4A15
CLCC1 DSG4 SMLR1 RLIM HELQ MRPS18C CDKAL1 CEPT1 DRAM2 UNC119 ACO1 LMAN2L SNRPC HID1 ADAT2 PPP2R2A SPINDOC SYTL5 EIF1 ATP6V1G3 KCNAB1 MED24 HCAR3 KDM3A TMPRSS11A
PRR22 CAVIN2 TMT1A SPATA4 NT5C1A TBC1D23 TTLL7 UGP2 CHAMP1 CTTNBP2NL SRFBP1 MAPK8IP2 BEX3 SLC6A15 SLA2 RSBN1 SCUBE3 GIMAP1 XXYLT1 EEIG1 PROK1 EIF4A2 FA2H CCDC179 PRKD3
CD5L DEGS2 UGT3A2 TATDN3 SKA3 MRPL57 VSX2 TRAK2 RHBDL1 OR6C74 STMND1 STRADB GGCX ZSCAN12 GAPVD1 TREX2 SSTR4 THAP3 GPR82 FUZ CRYAB FANCL ATP10B SREK1IP1 RSPH4A
ANGPTL6 PITRM1 TCEAL6 RNASE4 ADAM12 P2RY14 PKP1 PTPRA TRIM68 UBXN2A CCDC90B DEFB107A REM1 IFI44 DOCK10 RPS18 PBLD JKAMP EEF1B2 SLC39A8 NDUFS1 PCDHA13 PLEKHG3 CFHR1 MTMR2
DDIT4L LIPG GNPDA2 RPLP2 ARMC7 TCP11 KCNJ9 ACVR1C MSH5 OR4C5 SLC25A30 KRT18 AKR1A1 PSMC6 SOX6 PLCD1 RTKN2 PARVB DNAI7 TCOF1 TRAF3 FCGR2C FAM234B CD28 FBF1
RUSF1 COX5B LIN9 KLHL20 LNX1 RRH ABCC10 LRRC75A ANTKMT GTPBP1 PCDH10 POLR1G DDX56 ZDHHC24 LRRC32 PRND OR2Y1 PRKAG2 NOPCHAP1 F9 NXT2 ZBTB43 KDM8 HOXB4 CRYGB
ZDHHC9 IL12B LCP2 TNFSF14 VEGFD RTN4RL2 EIF2B4 PPP1R17 DENND10 REL PTGES3L DCTN4 TRMT11 ASAH2 PIGU TGIF2LY XAF1 PWP2 BRD3 SNRNP35 GJB5 LRP12 ACAD11 TMED9 POGZ
SEZ6L2 TOM1L1 IDH3A NOP53 ERFE VDR ACSF3 DNAJA3 EPHX1 TXNDC8 VASN SEC14L2 ARTN OR5M1 IGFBP4 ARHGEF12 NHERF2 REPS1 PPEF2 CACNA1C ANAPC15 INSL5 ZSCAN26 RPP30 CCM2L
CXADR CMKLR1 ADGRG1 JAM2 CA5A MC3R DCTN6 TMEM53 PRC1 LARP1 HAPLN3 SEC16B VEPH1 MMP24 FOXR2 LHFPL5 NOL11 SMCHD1 PCDHGC3 PCP4 CBFB PARP4 CPAP PRKAG3 TMUB2
KCNE3 CACNA1D GPATCH3 ESRRA RANGAP1 BBS10 TMEM106A MYOCD CCL7 TANGO6 ELOVL3 RALB SPAG6 OLFM3 SLC30A10 STC2 SOHLH1 SWAP70 FGF16 PARD3B LSM14A RELA ST8SIA6 ARL6IP1 SLC38A8
IL20RA TECTA EXTL3 HOOK3 AOC2 ZNF266 TUBGCP5 EMX2 PNLDC1 FXN EPYC ZNF740 AP1G1 PRR15 SNRPB ASB9 FABP4 KDM6B EIF1B EVA1B SLC28A1 ARHGAP23 RIGI SLC27A6 OR51F2
FOXO4 SLFN5 MIGA1 TMF1 CLEC6A ARL6IP5 BAG6 PFKFB2 LYRM1 CFLAR TTC4 POLD4 CCM2 TPD52L2 OTUD6A MBD3L5 POLR2K SUDS3 CCDC142 TXLNA MEA1 PDE1A UEVLD DYTN IQCK
KNOP1 NUP160 ADH5 CA3 CEACAM21 PPP1R8 ITGA2 CD52 JUND CDCA8 HEATR4 POLR2D ZNF45 ANKMY1 CENPH PSMC4 EWSR1 CTXN2 SPON1 PANX1 PAX4 NXPH4 SFI1 EED PCDH7
RBM5 SDR42E2 MAP2K7 LRRC3C BYSL TTI2 EFCAB8 FYRD1 MELK SHC3 NDN ATOSB SMC5 CIMIP1 GTSF1L MCRIP1 MRPS30 HMGB4 DCP2 RND3 THEM4 SLC22A12 CTDSP2 STAP1 OBI1
KRT2 CCDC190 B3GNT4 ANAPC1 CHST7 AP3S2 RBM39 PTHLH DDX25 PUS3 EHD3 TRAFD1 ZNF689 NTN5 CNTLN NR1D2 EDAR MMP13 WDR5 ITGB4 HTR2B SLC6A1 TINAGL1 CAPN3 UBXN6

Gene set: Prdm4
PR domain containing 4. The protein encoded by this gene is a transcription factor of the PR-domain protein family. It contains a PR-domain and multiple zinc finger motifs. Transcription factors of the PR-domain family are known to be involved in cell differentiation and tumorigenesis. An elevated expression level of this gene has been observed in PC12 cells treated with nerve growth factor, beta polypeptide (NGF). This gene is located in a chromosomal region that is thought to contain tumor suppressor genes. [provided by RefSeq, Jul 2008] (NCBI Entrez Gene Database, 11108)
Link: https://ncbi.nlm.nih.gov/gene/72843
